Organism: Homo sapiens
Source: Alliance of Genome Resources disease annotations
Evidence codes: IAGP association of genotype and phenotype

Associated genes (1):
- FEZF1 (FEZ family zinc finger 1): implicated, IAGP

Disease: hypogonadotropic hypogonadism 22 with or without anosmia
A hypogonadotropic hypogonadism that has material basis in homozygous mutation in the FEZF1 gene on chromosome 7q31.
Identifier: DOID:0090081
Synonyms: FEZF1-RELATED CONDITION; HH22
Parent terms: is a autosomal recessive disease; is a hypogonadotropic hypogonadism; is a Olfaction Disorders
